Organism: Mus musculus
Source: Mouse Genome Informatics, Mammalian Phenotype annotations of single-gene genotypes

Genes whose perturbation gives this phenotype (8):
- Card11 (caspase recruitment domain family, member 11): Card11<tm1Litt>/Card11<tm1Litt> PMID:12867038; Card11<tm1Pngr>/Card11<tm1Pngr> PMID:12818158
- Ikzf1 (IKAROS family zinc finger 1): Ikzf1<tm2Kge>/Ikzf1<tm2Kge> PMID:8986714
- Btk (Bruton agammaglobulinemia tyrosine kinase): Btk<tm1Gsv>/Y PMID:8890160; Btk<tm1Gsv>/Btk<+> PMID:8890160
- Ets1 (Ets proto-oncogene 1, transcription factor): Ets1<tm1Fwa>/Ets1<tm1Fwa> PMID:15384043
- Malt1 (MALT1 paracaspase): Malt1<tm1Vmd>/Malt1<tm1Vmd> PMID:14576442
- Pik3ap1 (phosphoinositide-3-kinase adaptor protein 1): Pik3ap1<tm1Kuro>/Pik3ap1<tm1Kuro> PMID:12833156
- Blnk (B cell linker): Blnk<tm1Kplm>/Blnk<tm1Kplm> PMID:10700474
- Igh (immunoglobulin heavy chain complex): Igh<tm5.1Cgn>/Igh<tm5.1Cgn> PMID:14758357

Phenotype: absent B-1a cells
absence of the B-1 B cell subset bearing the CD5 surface marker
Identifier: MP:0008203
Parent terms: is a decreased B-1a cell number; is a absent B-1 B cells
